Organism: Rattus norvegicus
Source: Rat Genome Database disease ontology annotations
Evidence codes: ISO sequence orthology

Genes annotated directly (2):
- Lpl (lipoprotein lipase): ISO from ClinVar PMID:25741868
- Ppara (peroxisome proliferator activated receptor alpha): ISO from ClinVar

Disease: Hyperapobetalipoproteinemia
Identifier: DOID:9005911
Parent terms: is a Hyperlipoproteinemia Type II
